microRNA set: keratin filament binding (GO:1990254)
Species: Rattus norvegicus
Database: miEAA, GO Annotations indirect mature

microRNAs (18):
rno-let-7b-5p, rno-let-7d-3p, rno-let-7i-5p, rno-miR-140-5p, rno-miR-129-5p, rno-miR-200a-3p, rno-miR-378a-5p, rno-miR-320-3p, rno-miR-34a-5p, rno-miR-223-3p, rno-miR-185-5p, rno-let-7c-5p, rno-miR-382-5p, rno-miR-138-5p, rno-miR-9a-5p, rno-miR-93-5p, rno-let-7a-5p, rno-miR-92a-3p
